Organism: Homo sapiens
Source: Harmonizome dataset Klijn et al., Nat. Biotechnol., 2015 Cell Line Gene Mutation Profiles
Set type: cell line
Association: gene-cell line associations by mutation of gene in cell line
Measurement: single nucleotide polymorphism by microarray

Genes (101):
AAMP, ABCC8, ACOT7, ACTL6A, ADAMTS20, ANKRD13B, APMAP, ARFGAP1, ARHGEF11, ARID2, ATG7, ATXN2L, BEND3, BOD1L1, BRD10, C2CD3, CDH22, CFAP44, CFAP52, CHMP1A, CTDP1, DCDC2, DHX32, DMXL1, EIF4G1,
ELAPOR2, EXOC1, FBN2, FBXO11, FKRP, GJA1, GLOD4, GRIN2D, HOXB4, HOXD11, IFIH1, JADE1, KAT8, KIF4B, KLHL35, KPNA4, MAP1LC3B, MAP3K11, MED16, MED21, MFN2, MICAL1, MLF1, MPDZ, MSH6,
NAT10, NBEA, NCOA1, NCOA6, NOD1, NUDT13, OSBP, PDPR, PLPPR5, PPP6R2, PRDM6, PRPF6, PRRC2B, PSMD1, PTDSS2, RIF1, RNF10, RPE, RUNX1, SCAF1, SCAPER, SEC24B, SEMA3D, SEPTIN5, SETD3,
SLC4A2, SLC4A3, SLC8A2, SMARCA4, STARD8, STPG3, SUGCT, SYT11, TANGO6, TBC1D9, TICRR, TP53, TRIM11, TRIM41, TRO, TTC21B, TTC33, VBP1, VPS8, WDR7, WNT2B, ZNF217, ZNF229, ZNF280B, ZNF496,
ZNF516

Gene list: NCI-H1581
disease: large cell adenocarcinoma; non-small cell lung cancer (Cell Line Ontology, CLO_0008003)
